Gene set: TG(14:1(9Z)/22:6(4Z,7Z,10Z,13Z,16Z,19Z)/20:5(5Z,8Z,11Z,14Z,17Z))
Species: Homo sapiens
Database: Harmonizome dataset HMDB Metabolites of Enzymes
Link: http://www.hmdb.ca/metabolites/HMDB48387
Set type: metabolite
Association: protein-metabolite associations by manual literature curation
Measurement: association by literature curation

Genes (34):
- DGAT1 (diacylglycerol O-acyltransferase 1)
- APOB (apolipoprotein B)
- LIPA (lipase A, lysosomal acid type)
- LIPE (lipase E, hormone sensitive type)
- MTTP (microsomal triglyceride transfer protein)
- MOGAT2 (monoacylglycerol O-acyltransferase 2)
- CD36 (CD36 molecule (CD36 blood group))
- DGAT2 (diacylglycerol O-acyltransferase 2)
- PNLIP (pancreatic lipase)
- CPT1B (carnitine palmitoyltransferase 1B)
- PNPLA3 (patatin like domain 3, 1-acylglycerol-3-phosphate O-acyltransferase)
- PLB1 (phospholipase B1)
- MGLL (monoglyceride lipase)
- P4HB (prolyl 4-hydroxylase subunit beta)
- MOGAT3 (monoacylglycerol O-acyltransferase 3)
- PNPLA4 (patatin like domain 4, phospholipase and triacylglycerol lipase)
- APOA5 (apolipoprotein A5)
- CPT2 (carnitine palmitoyltransferase 2)
- APOA1 (apolipoprotein A1)
- PNLIPRP1 (pancreatic lipase related protein 1)
- APOE (apolipoprotein E)
- CPT1A (carnitine palmitoyltransferase 1A)
- LPL (lipoprotein lipase)
- CES1 (carboxylesterase 1)
- CEL (carboxyl ester lipase)
- CETP (cholesteryl ester transfer protein)
- LIPC (lipase C, hepatic type)
- SLC27A1 (solute carrier family 27 member 1)
- APOA4 (apolipoprotein A4)
- MOGAT1 (monoacylglycerol O-acyltransferase 1)
- APOC3 (apolipoprotein C3)
- LIPF (lipase F, gastric type)
- PNLIPRP2 (pancreatic lipase related protein 2 (gene/pseudogene))
- LIPG (lipase G, endothelial type)
